Organism: Sus scrofa
Source: Gene Ontology annotations
Aspect: biological process
Evidence codes: IEA electronic annotation

Genes annotated directly (1):
- GATA4 (GATA binding protein 4): involved in, IEA

GO term: atrial septum secundum morphogenesis
The process in which anatomical structure of an atrial septum secundum is generated and organized.
Identifier: GO:0003290
Parent terms: is a atrial septum morphogenesis; part of septum secundum development
